# ATP-dependent protein disaggregase activity (GO:0140545)

Organism: Mus musculus
Source: miEAA, GO Annotations indirect mature

microRNAs (4):
mmu-miR-669h-3p, mmu-miR-1a-3p, mmu-miR-129-5p, mmu-miR-669k-3p
